HT-1376
Homo sapiens, Harmonizome dataset Sanger Dependency Map Cancer Cell Line Proteomics

cell line derived from Bladder Carcinoma Tumour (Cell Model Passports, SIDM00678)

Link: https://cellmodelpassports.sanger.ac.uk/passports/SIDM00678
Set type: cell line
Association: gene-cell line associations by differential expression of genes across cell lines
Measurement: protein expression by mass spectrometry

Higher abundance (98):
- ABAT (4-aminobutyrate aminotransferase)
- ABCG2 (ATP binding cassette subfamily G member 2 (JR blood group))
- ACAD9 (acyl-CoA dehydrogenase family member 9)
- ACOX1 (acyl-CoA oxidase 1)
- ACSL3 (acyl-CoA synthetase long chain family member 3)
- ADAMTSL4 (ADAMTS like 4)
- AGRN (agrin)
- ALDH4A1 (aldehyde dehydrogenase 4 family member A1)
- AMZ2 (archaelysin family metallopeptidase 2)
- BCL2L13 (BCL2 like 13)
- CDKAL1 (CDKAL1 threonylcarbamoyladenosine tRNA methylthiotransferase)
- CENPB (centromere protein B)
- CHTOP (chromatin target of PRMT1)
- CLDN1 (claudin 1)
- CLMN (calmin)
- CMC1 (C-X9-C motif containing 1)
- COL12A1 (collagen type XII alpha 1 chain)
- COL7A1 (collagen type VII alpha 1 chain)
- CPT2 (carnitine palmitoyltransferase 2)
- CTSD (cathepsin D)
- CYB5B (cytochrome b5 type B)
- CYB5R1 (cytochrome b5 reductase 1)
- DDB2 (damage specific DNA binding protein 2)
- DECR1 (2,4-dienoyl-CoA reductase 1)
- DNM1 (dynamin 1)
- ERAP1 (endoplasmic reticulum aminopeptidase 1)
- ERP29 (endoplasmic reticulum protein 29)
- ERP44 (endoplasmic reticulum protein 44)
- FMR1 (fragile X messenger ribonucleoprotein 1)
- GM2A (ganglioside GM2 activator)
- GNAQ (G protein subunit alpha q)
- GOLGA2 (golgin A2)
- GOLIM4 (golgi integral membrane protein 4)
- HADH (hydroxyacyl-CoA dehydrogenase)
- HAUS3 (HAUS augmin like complex subunit 3)
- HAUS6 (HAUS augmin like complex subunit 6)
- HS1BP3 (HCLS1 binding protein 3)
- HTRA1 (HtrA serine peptidase 1)
- ICAM5 (intercellular adhesion molecule 5)
- INF2 (inverted formin 2)
- ITGA6 (integrin subunit alpha 6)
- KIF22 (kinesin family member 22)
- KRT14 (keratin 14)
- LAMA5 (laminin subunit alpha 5)
- LAMP1 (lysosome associated membrane protein 1)
- LAMTOR3 (late endosomal/lysosomal adaptor, MAPK and MTOR activator 3)
- LIMA1 (LIM domain and actin binding 1)
- LNPEP (leucyl and cystinyl aminopeptidase)
- MDC1 (mediator of DNA damage checkpoint 1)
- MED17 (mediator complex subunit 17)
- MFF (mitochondrial fission factor)
- MGME1 (mitochondrial genome maintenance exonuclease 1)
- MRGPRG-AS1 (MRGPRG antisense RNA 1)
- NADK2 (NAD kinase 2, mitochondrial)
- NCSTN (nicastrin)
- NUP153 (nucleoporin 153)
- NUP37 (nucleoporin 37)
- NUP43 (nucleoporin 43)
- NUP98 (nucleoporin 98 and 96 precursor)
- P4HTM (prolyl 4-hydroxylase, transmembrane)
- PACSIN3 (protein kinase C and casein kinase substrate in neurons 3)
- PCDH1 (protocadherin 1)
- PCK2 (phosphoenolpyruvate carboxykinase 2, mitochondrial)
- PITPNM1 (phosphatidylinositol transfer protein membrane associated 1)
- PMPCA (peptidase, mitochondrial processing subunit alpha)
- PMPCB (peptidase, mitochondrial processing subunit beta)
- POR (cytochrome p450 oxidoreductase)
- PPOX (protoporphyrinogen oxidase)
- PPP2R1B (protein phosphatase 2 scaffold subunit Abeta)
- PRPF18 (pre-mRNA processing factor 18)
- PRSS8 (serine protease 8)
- PTGS2 (prostaglandin-endoperoxide synthase 2)
- RACGAP1 (Rac GTPase activating protein 1)
- RBMXL1 (RBMX like 1)
- SACK1B (scaffolding CK1 anchoring protein B)
- SCCPDH (saccharopine dehydrogenase (putative))
- SLC27A4 (solute carrier family 27 member 4)
- SPIN4 (spindlin family member 4)
- SPNS1 (SPNS lysolipid transporter 1, lysophospholipid)
- STAM2 (signal transducing adaptor molecule 2)
- STIM1 (stromal interaction molecule 1)
- STX16 (syntaxin 16)
- SUMF1 (sulfatase modifying factor 1)
- SUN2 (Sad1 and UNC84 domain containing 2)
- TACSTD2 (tumor associated calcium signal transducer 2)
- TBC1D13 (TBC1 domain family member 13)
- TMEM41B (transmembrane protein 41B)
- TPBG (trophoblast glycoprotein)
- TPR (translocated promoter region, nuclear basket protein)
- TRIM29 (tripartite motif containing 29)
- TSR1 (TSR1 ribosome maturation factor)
- TTC4 (tetratricopeptide repeat domain 4)
- UBAC2 (UBA domain containing 2)
- VAPA (VAMP associated protein A)
- VPS72 (vacuolar protein sorting 72 homolog)
- WFS1 (wolframin ER transmembrane glycoprotein)
- ZKSCAN1 (zinc finger with KRAB and SCAN domains 1)
- ZNF687 (zinc finger protein 687)

Lower abundance (100):
ABCE1, ACLY, AKT1S1, ARFGAP1, ARFIP1, AUP1, CCAR1, CCDC73, CDK18, CDK5, CDV3, CHD7, CIAO1, CNOT6L, COPB1, COPS4, COPS5, CUL4B, DBNL, DDX42, DNAJC17, DNM1L, EEF1G, EIF3D, EIF3K,
FARSA, FSAF1, GIGYF2, GOT1, GPATCH4, GTF2E2, GTPBP2, HPYR1, KDM3B, LARP1, LOC642515, LRRC40, MCUR1, METTL1, MSN, MTHFD1, NACA2, NFKB2, NLGN1, NMT1, NRBP1, NUDCD1, OTUD4, PABPC1, PFKL,
PIGG, PITPNB, PLAA, POLR1C, POLR1D, POP7, PRKRA, PRRC2A, PSMG1, PUM1, PUS7, RPE, RPL11, RPL23A, RPL28, RPL32, RPL36A, RPL5, RPL7A, RPL8, RPL9, RPS11, RPS2, RPS26, RPS6,
RPS8, SCAND3, SEC24C, SEMA4B, SLK, SMPD1, SNX17, SNX6, SPATS2L, SRP72, STEAP4, TERF2IP, TIPRL, TSEN34, TSLIG2, TWF2, UBAP1, UBAP2, UBE2R2, UBE2T, UBL5, UBR4, USP8, ZC3H15, ZPR1
